Gene list: DG(18:0/0:0/22:6n3)
Species: Homo sapiens
Database: Harmonizome dataset HMDB Metabolites of Enzymes
Link: http://www.hmdb.ca/metabolites/HMDB56061
Set type: metabolite
Association: protein-metabolite associations by manual literature curation
Measurement: association by literature curation

Genes (108):
VAV3, TRPC7, PLPP3, CHPT1, UNC13A, CDS1, GAL3ST1, ROCK1, PLCZ1, DGKE, SGMS2, LIPF, DGKD, PNPLA2, PITPNM1, PLCB3, KSR2, AGK, DGKK, BRAF, ARAF, AWAT2, MOGAT2, VAV2, PNLIP,
PRKCG, PRKCH, ARHGAP45, PLCB1, LIPG, PLCD1, PRKCA, PLCB4, CDC42BPG, TRPC6, LIPE, PLCD3, CDS2, DGAT2, DGKA, RAF1, ARHGEF2, PLEKHM1, STAC3, SLC27A1, RAPGEF2, ROCK2, PLEKHM3, DGKG, PRKCE,
CIT, AWAT1, ARHGEF28, TNS2, PLCE1, RASSF1, PCYT1A, LIPC, CDC42BPA, CDC42BPB, RASGRP2, PLPP2, CEL, PNLIPRP2, PRKCQ, PGS1, UNC13B, PNPLA3, SGMS1, DGKB, UNC13C, PRKD2, MOGAT3, PLCD4, PLCH1,
PLCB2, PRKCD, PNLIPRP1, PRKCZ, PLCH2, DAGLA, ARHGAP29, PLCG2, DGKH, RASGRP4, PRKD3, DAGLB, MOGAT1, LPL, DGAT2L6, GMIP, PLPP1, TRPC3, PRKD1, RASGRP1, PNPLA4, DGKI, PRKCI, PRKCB, PNLIPRP3,
DGAT1, AKAP13, DGKQ, DEF8, MYO9B, KSR1, CDIPT, PLCG1
